# Bone Marrow Neoplasms

Organism: Homo sapiens
Source: DisGeNET, all sources
Class: Neoplastic Process

Score 0.3 or more (1):
CSF3

Score below 0.1, mostly text-mined (15):
- ARR3 (arrestin 3)
- CCND1 (cyclin D1)
- CASR (calcium sensing receptor)
- CXADR (CXADR cell adhesion molecule)
- MMP2 (matrix metallopeptidase 2)
- MYCN (MYCN proto-oncogene, bHLH transcription factor)
- PRKAR1A (protein kinase cAMP-dependent type I regulatory subunit alpha)
- RAG2 (recombination activating 2)
- SPG7 (SPG7 matrix AAA peptidase subunit, paraplegin)
- VCAM1 (vascular cell adhesion molecule 1)
- CXCR4 (C-X-C motif chemokine receptor 4)
- NR1I3 (nuclear receptor subfamily 1 group I member 3)
- TRIM13 (tripartite motif containing 13)
- DERL1 (derlin 1)
- CXADRP1 (CXADR pseudogene 1)

UMLS: C0282609
